Organism: Mus musculus
Source: miEAA, miRTarBase mature

microRNAs (1):
- mmu-miR-149-5p

microRNA set: Lmf2
